GO term: L-arabinose metabolic process
Species: Danio rerio
Database: Gene Ontology annotations
Description: The chemical reactions and pathways involving L-arabinose, the D-enantiomer of arabino-pentose. L-arabinose occurs free, e.g. in the heartwood of many conifers, and in the combined state, in both furanose and pyranose forms, as a constituent of various plant hemicelluloses, bacterial polysaccharides etc.
Identifier: GO:0046373
Synonyms: L-arabinose metabolism
Parent terms: is a arabinose metabolic process
Aspect: biological process
Evidence codes: IEA electronic annotation

Genes annotated directly (2):
- otog (otogelin): involved in, IEA
- otogl (otogelin-like): involved in, IEA
